Organism: Mus musculus
Source: Enrichr library MGI Mammalian Phenotype 2017
Set type: genes associated with a phenotype

Genes (13):
Pik3c2a, Gp1bb, Mecom, Svil, Smap1, Ranbp10, Myh9, THUMPD3-AS1, Abcg5, Zfpm1, Samd9l, Zfp385a, Wdr1

Gene set: MP:0004720 abnormal platelet morphology
